ZBTB7A
Homo sapiens, miEAA, NPInter mature

microRNAs (95):
hsa-miR-1224-3p, hsa-miR-100-3p, hsa-miR-148b-3p, hsa-miR-105-3p, hsa-miR-516a-3p, hsa-miR-142-3p, hsa-miR-16-1-3p, hsa-miR-137-3p, hsa-miR-520c-3p, hsa-miR-4307, hsa-miR-17-3p, hsa-miR-4319, hsa-miR-126-3p, hsa-miR-376a-3p, hsa-miR-520e-3p, hsa-miR-93-3p, hsa-miR-30e-3p, hsa-miR-548n, hsa-miR-454-3p, hsa-miR-548l, hsa-miR-520d-3p, hsa-miR-20a-3p, hsa-miR-423-3p, hsa-miR-599, hsa-miR-1305,
hsa-miR-758-3p, hsa-miR-196b-3p, hsa-miR-515-3p, hsa-miR-4280, hsa-miR-516b-3p, hsa-miR-4297, hsa-miR-302d-3p, hsa-miR-665, hsa-miR-577, hsa-miR-519e-3p, hsa-miR-30d-3p, hsa-miR-1290, hsa-miR-129-2-3p, hsa-miR-621, hsa-miR-1248, hsa-miR-548u, hsa-miR-338-3p, hsa-miR-30b-3p, hsa-miR-323b-3p, hsa-miR-106a-3p, hsa-miR-7-1-3p, hsa-miR-30c-1-3p, hsa-miR-3140-3p, hsa-miR-3166, hsa-miR-3175,
hsa-miR-1266-5p, hsa-miR-15a-3p, hsa-miR-519d-3p, hsa-miR-20b-3p, hsa-miR-2278, hsa-miR-511-5p, hsa-miR-99a-3p, hsa-miR-33b-3p, hsa-miR-5590-3p, hsa-miR-185-3p, hsa-miR-302a-3p, hsa-miR-99b-3p, hsa-miR-761, hsa-miR-1324, hsa-miR-520b-3p, hsa-miR-302b-3p, hsa-miR-152-3p, hsa-miR-4268, hsa-miR-188-3p, hsa-miR-15b-3p, hsa-miR-373-3p, hsa-miR-4263, hsa-miR-148a-3p, hsa-miR-125b-1-3p, hsa-miR-376b-3p,
hsa-miR-520g-3p, hsa-miR-30a-3p, hsa-miR-302c-3p, hsa-miR-335-3p, hsa-miR-520h, hsa-miR-372-3p, hsa-miR-656-3p, hsa-miR-302e, hsa-miR-520a-3p, hsa-miR-448, hsa-miR-33a-3p, hsa-miR-874-3p, hsa-miR-125a-3p, hsa-miR-106b-3p, hsa-miR-195-3p, hsa-miR-524-3p, hsa-miR-744-3p, hsa-miR-186-3p, hsa-miR-367-3p, hsa-miR-526b-3p
